Cell type: Natural killer cell, Skin
Species: Homo sapiens
Database: CellMarker 2.0
Cell Ontology: CL:0000623
Papers: Accumulation of Circulating CCR7 + Natural Killer Cells Marks Melanoma Evolution and Reveals a CCL19-Dependent Metastatic Pathway. Cancer immunology research 2019 (PMID 30940644) | Anti-CTLA-4 Activates Intratumoral NK Cells and Combined with IL15/IL15Rα Complexes Enhances Tumor Control. Cancer immunology research 2019 (PMID 31239316) | Single-cell transcriptomics combined with interstitial fluid proteomics defines cell type-specific immune regulation in atopic dermatitis. The Journal of allergy and clinical immunology 2020 (PMID 32344053) | Spontaneously Resolved Atopic Dermatitis Shows Melanocyte and Immune Cell Activation Distinct From Healthy Control Skin. Frontiers in immunology 2021 (PMID 33717163) | Predicting anti-PD-1 responders in malignant melanoma from the frequency of S100A9+ monocytes in the blood. Journal for immunotherapy of cancer 2021 (PMID 33963011) | Unique molecular signatures typify skin inflammation induced by chemical allergens and irritants. Allergy 2021 (PMID 34174113) | Single-cell analysis reveals innate lymphoid cell lineage infidelity in atopic dermatitis. The Journal of allergy and clinical immunology 2021 (PMID 34363841) | Single-cell transcriptome analysis reveals the dynamics of human immune cells during early fetal skin development. Cell reports 2021 (PMID 34380039)
Tissue: Skin
Condition: normal

Marker genes (31):
- CD74 (CD74 molecule): review (PMID 31239316)
- XCL1 (X-C motif chemokine ligand 1): experiment (PMID 33717163)
- CCR7 (C-C motif chemokine receptor 7): experiment (PMID 30940644)
- CCL5 (C-C motif chemokine ligand 5): experiment (PMID 35013299)
- CCL4 (C-C motif chemokine ligand 4): experiment (PMID 35192691)
- NCAM1 (neural cell adhesion molecule 1): reported as CD56; experiment (PMID 30940644, 33717163, 33963011, 34174113); review (PMID 31239316)
- CD14 (CD14 molecule): review (PMID 31239316)
- FCER1G (Fc epsilon receptor Ig): experiment (PMID 33717163)
- GZMB (granzyme B): experiment (PMID 32344053, 33717163, 34380039, 35013299)
- TRD (T cell receptor delta locus): reported as TCRD; experiment (PMID 34174113)
- KLRB1 (killer cell lectin like receptor B1): experiment (PMID 33717163)
- CX3CR1 (C-X3-C motif chemokine receptor 1): review (PMID 31239316)
- NKG7 (natural killer cell granule protein 7): experiment (PMID 32344053, 33717163, 35192691)
- KLRD1 (killer cell lectin like receptor D1): reported as CD94; experiment (PMID 34363841)
- STYK1 (STY kinase 1): experiment (PMID 34174113)
- TRDC (T cell receptor delta constant): experiment (PMID 33717163)
- XCL2 (X-C motif chemokine ligand 2): experiment (PMID 33717163)
- CD4 (CD4 molecule): review (PMID 31239316)
- EOMES (eomesodermin): experiment (PMID 34380039)
- KLRK1 (killer cell lectin like receptor K1): review (PMID 31239316)
- CD163 (CD163 molecule): review (PMID 31239316)
- GNLY (granulysin): experiment (PMID 33717163, 35192691)
- TNFRSF18 (TNF receptor superfamily member 18): experiment (PMID 33717163)
- FCGRN3A: experiment (PMID 33963011)
- NCR2 (natural cytotoxicity triggering receptor 2): review (PMID 31239316)
- CCL19 (C-C motif chemokine ligand 19): experiment (PMID 30940644)
- NCR1 (natural cytotoxicity triggering receptor 1): experiment (PMID 33963011, 34174113); review (PMID 31239316)
- FCGR3A (Fc gamma receptor IIIa): review (PMID 31239316)
- CD8A (CD8 subunit alpha): review (PMID 31239316)
- TRG (T cell receptor gamma locus): reported as TCRG; experiment (PMID 34174113)
- CD3D (CD3 delta subunit of T-cell receptor complex): review (PMID 31239316)
